# bipolar disorder

Organism: Mus musculus
Source: Rat Genome Database disease ontology annotations
Evidence codes: IAGP association of genotype and phenotype; IEA electronic annotation; ISO sequence orthology

A mood disorder that involves alternating periods of mania and depression.

Genes annotated directly (171):
- Med12: ISO from ClinVar PMID:28492532
- Tacr1 (tachykinin receptor 1): ISO from CTD PMID:19204064
- Dmd: ISO from ClinVar PMID:28492532
- Srpk2: ISO from CTD PMID:31043756
- Impa2: ISO PMID:11673796; ISO PMID:9322233 | susceptibility, ISO PMID:14699425
- Stk4: ISO from CTD PMID:31043756
- Pde4b (phosphodiesterase 4B, cAMP specific): ISO from CTD PMID:18394866
- Snca: ISO PMID:19198857
- Avpr1b (arginine vasopressin receptor 1B): ISO PMID:24012103
- Drd1: ISO from CTD PMID:19153942
- Ptgs1: ISO PMID:20038946
- Lman2l: ISO from CTD PMID:31043756
- Dnmt3a: ISO from ClinVar PMID:28492532
- Slc18a1: ISO PMID:16936705
- Ppp1r1b: ISO PMID:23295814
- Chrm2: ISO PMID:19103464; ISO PMID:20351719
- Spg11: ISO from ClinVar PMID:19194956
- Ntrk1: ISO from CTD PMID:14708030
- Stard9: ISO from CTD PMID:31043756
- Tmc1: ISO from ClinVar PMID:24033266
- Ank3: ISO from CTD PMID:18711365 | susceptibility, ISO PMID:33729739
- Chrnb3: susceptibility, ISO PMID:21191315
- Htr2c: ISO PMID:8823764
- Camk2a: IAGP from MouseDO
- Aebp1: ISO from ClinVar PMID:28492532
- Trpv4 (transient receptor potential cation channel, subfamily V, member 4): ISO from ClinVar PMID:25741868
- Irf2bp2: ISO from ClinVar PMID:28492532
- Col12a1: ISO from ClinVar PMID:28492532
- Bdnf (brain derived neurotrophic factor): ISO from CTD PMID:14708030; ISO from GAD PMID:15118671
- Fbn1: ISO from ClinVar PMID:25741868
- Pacs1: ISO from CTD PMID:31043756
- Rap1gap: ISO PMID:16687443
- Gabra5: ISO PMID:9514592
- Htr2a: IEA from GAD PMID:15118671; ISO from CTD PMID:14708030
- Trank1: ISO from CTD PMID:31043756
- Scn4a: ISO from ClinVar PMID:1310898
- Ins2: ISO from CTD PMID:5506046
- Drd5: ISO from CTD PMID:14708030
- Ngf (nerve growth factor): sexual dimorphism, ISO PMID:21294249
- Atm: ISO from ClinVar PMID:15054841
- Brca2: ISO from ClinVar PMID:25741868
- Cacna1c: ISO from CTD PMID:18711365
- Gch1: ISO PMID:15909293
- Chd3 (chromodomain helicase DNA binding protein 3): ISO from ClinVar PMID:22495309
- Col1a2 (collagen, type I, alpha 2): ISO from ClinVar PMID:12362985
- Polg: IAGP from MouseDO; ISO from ClinVar PMID:11431686
- Ssbp2: ISO from CTD PMID:31043756
- Pcx: ISO from CTD PMID:31043756
- Nrg1: ISO PMID:18585932; ISO PMID:34189720
- Ryr1 (ryanodine receptor 1, skeletal muscle): ISO from ClinVar PMID:25741868
- Syne1 (spectrin repeat containing, nuclear envelope 1): susceptibility, ISO PMID:28178086
- Zcchc2: ISO from CTD PMID:31043756
- Tenm4: ISO from CTD PMID:21926972
- Scn2a: ISO from CTD PMID:31043756
- Srsf3: ISO PMID:18281098
- Ntng1: ISO from CTD PMID:17507910
- Reln: ISO from CTD PMID:11126396; ISO PMID:11126396
- Scn9a: ISO from ClinVar PMID:28492532
- Nefh: ISO from ClinVar PMID:17576681
- Kbtbd13: ISO from ClinVar PMID:28492532
- Mthfr: ISO from CTD PMID:17074966
- Ntng2: ISO from CTD PMID:17507910
- Dixdc1: ISO from CTD PMID:27752079
- Shank3: ISO from ClinVar PMID:25741868
- Chd2: ISO from ClinVar PMID:23708187
- Cftr: ISO from ClinVar PMID:11186891
- Pole: ISO from ClinVar PMID:24033266
- Gsk3b: ISO PMID:16397405; ISO PMID:17357145; ISO from CTD PMID:20357757
- Rpgrip1l: ISO from ClinVar PMID:28492532
- Prx (periaxin): ISO from ClinVar PMID:28492532
- Pou3f2: ISO from CTD PMID:31043756
- H2-Ea: ISO PMID:16687443
- Msl3: ISO from ClinVar PMID:25741868
- Map2k2 (mitogen-activated protein kinase kinase 2): ISO from ClinVar PMID:24033266
- Sp4: ISO from CTD PMID:19401786
- Comt: ISO from CTD PMID:11772685; ISO PMID:16984965
- Vwf: ISO PMID:19839997
- Grik2 (glutamate receptor, ionotropic, kainate 2 (beta 2)): ISO from CTD PMID:18332879
- Ace: IEA from GAD PMID:15118671
- Trpc3: ISO from CTD PMID:23602965
- Slc6a4: ISO PMID:10484962; ISO from CTD PMID:11772685
- Akap11: ISO from CTD PMID:35410376
- Cplx2: ISO from CTD PMID:14708030
- Slc5a3: ISO from CTD PMID:16420717
- Cdh1: ISO from ClinVar PMID:25741868
- Trpm2: ISO from CTD PMID:23602965
- Gad1: ISO from CTD PMID:15560956; ISO PMID:18534564
- Grin2b: ISO PMID:16549338
- Clcn2: ISO from ClinVar PMID:25741868
- Cdc42: ISO PMID:18391128
- Hprt1: ISO from ClinVar PMID:24940672
- Kat6b: ISO PMID:24444492
- Cacna1g: ISO from ClinVar PMID:25741868
- Mpz: ISO from ClinVar PMID:12805115
- Add3 (adducin 3): ISO from CTD PMID:31043756
- Prph2: ISO from ClinVar PMID:11139241
- Gsk3a: ISO from CTD PMID:20357757
- Ndufv2: ISO from CTD PMID:19135101
- Ncam1: ISO PMID:15050861
- Man2b1: ISO from ClinVar PMID:28492532
- Notch1: ISO from ClinVar PMID:25741868
- Man1b1: ISO from ClinVar PMID:24566669
- Gad2: ISO from CTD PMID:15560956; ISO PMID:34189720
- Afg3l2: ISO from ClinVar PMID:25741868
- Mfn2: ISO from ClinVar PMID:28492532
- Ccl2: ISO PMID:15034225
- Tshb: ISO from CTD PMID:6455462
- Tph2: ISO PMID:16240163
- Adipoq: ISO PMID:22137759
- Cs (citrate synthase): ISO PMID:20372980; ISO PMID:24359811 | treatment, ISO PMID:17367908
- Fads2: ISO from CTD PMID:31043756
- Nthl1: ISO from ClinVar PMID:25741868
- Grn: ISO PMID:24581833
- Pomc: ISO from CTD PMID:2843795
- Dnajb6: ISO from ClinVar PMID:28492532
- Cd47: ISO from CTD PMID:31043756
- Sstr5: ISO PMID:12192619
- Ncan: ISO from CTD PMID:31043756
- Kcna1: ISO from ClinVar PMID:28492532
- S100b: ISO from CTD PMID:15581912; ISO PMID:15581912
- Bhlhe40: ISO from CTD PMID:25395965
- Cr2: ISO from ClinVar PMID:28492532
- Braf: ISO from ClinVar PMID:17704260
- Kcnh2: ISO from ClinVar PMID:10973849
- Tmem127: ISO from ClinVar PMID:20154675
- Ptgs2 (prostaglandin-endoperoxide synthase 2): ISO PMID:20038946
- Ntrk2: ISO from CTD PMID:19018715; ISO PMID:21612826
- Mrtfa (myocardin related transcription factor A): ISO from ClinVar PMID:28492532
- Cacna1d: ISO from CTD PMID:28194001
- Msh6: ISO from ClinVar PMID:25741868
- Nr3c1: ISO from CTD PMID:14708030
- Hdac5: ISO from CTD PMID:31043756
- Max (Max protein): ISO from ClinVar PMID:25741868
- Lrsam1 (leucine rich repeat and sterile alpha motif containing 1): ISO from ClinVar PMID:25741868
- Erbb4: ISO PMID:34189720
- Mbl2: susceptibility, ISO PMID:24856568
- Agt: ISO from GAD PMID:15118671
- Grin2a: ISO PMID:12809987; ISO from CTD PMID:31043756
- Ndufs7: ISO PMID:20368511
- Grk3: ISO from CTD PMID:12808434
- mt-Nd1: ISO PMID:15533721
- Plekho1: ISO from CTD PMID:31043756
- Akt1 (Akt serine/threonine kinase 1): ISO PMID:20214684
- Slc6a1 (solute carrier family 6 (neurotransmitter transporter, GABA), member 1): ISO from ClinVar PMID:28492532
- Disc1: ISO PMID:18317464; ISO PMID:21222298 | susceptibility, ISO PMID:15386212
- Tac1: ISO from CTD PMID:15845098
- Rint1: ISO from ClinVar PMID:25741868
- Ddc (dopa decarboxylase): ISO PMID:12555230
- Fstl5: ISO from CTD PMID:31043756
- Per3 (period circadian clock 3): sexual dimorphism, ISO PMID:30121446
- Cplx1: ISO from CTD PMID:14708030
- Kmt2a (lysine (K)-specific methyltransferase 2A): ISO from ClinVar PMID:25741868
- Gabra3: ISO PMID:11840313
- Bmal1: sexual dimorphism, ISO PMID:30121446
- Snap25: ISO from CTD PMID:14708030
- Shank2: ISO from CTD PMID:31043756
- Akr1c6: ISO from CTD PMID:21570127
- Thsd7a: ISO from CTD PMID:31043756
- Rps6ka2: ISO from CTD PMID:31043756
- Itih1: ISO from CTD PMID:31043756
- Clock: IAGP from MouseDO
- Tnfrsf11b: ISO PMID:20861651
- Adcy2: IAGP from MouseDO; ISO from CTD PMID:31043756
- Zfp592: ISO from CTD PMID:31043756
- L1cam: ISO PMID:18430502
- Brd1: susceptibility, ISO PMID:16924267
- Rims1: ISO from CTD PMID:31043756
- Stat4: ISO from ClinVar PMID:25741868
- Pvalb: ISO from CTD PMID:14708030
- Mrps33: ISO from CTD PMID:31043756
- Atp1a3: IAGP from MouseDO; ISO PMID:9646882

Genes annotated directly: ISO from ClinVar (7):
Ash1l, Eef2, Ep300, Hnrnpu, Med13l, Tcf4, Unc13a

Further genes annotated to more specific terms (1):
- Xbp1 (X-box binding protein 1)

Identifier: DOID:3312
Synonyms: bipolar affective disorder; bipolar affective psychoses; bipolar affective psychosis; bipolar and related disorders; bipolar depression; bipolar disorder manic phase
Parent terms: is a mood disorder
Child terms with annotated genes: Major Affective Disorder 7 (1)
